Organism: Mus musculus (genes given as human orthologs)
Source: Harmonizome dataset MPO Gene-Phenotype Associations
Set type: phenotype
Association: gene-phenotype associations from phenotyping studies of knockout mice
Measurement: association by various assays depending on phenotype

Genes (9):
STK39 CYP11B1 BSND SCNN1B HNF4A LOC102723475 CYP11B2 WNK4 ATP6V0A4

Set: hypokalemia
Link: http://www.informatics.jax.org/searches/Phat.cgi?id=MP:0004119
